interstitial lung disease 2
Homo sapiens, Alliance of Genome Resources disease annotations

An interstitial lung disease pulmonary fibrosis that is characterized by scarring of the lung and that has material basis in heterozygous mutation in the SFTPA2 gene on chromosome 10q22.

Identifier: DOID:0060971
Synonyms: ILD2
Parent terms: is a autosomal dominant disease; is a interstitial lung disease
Evidence codes: IAGP association of genotype and phenotype

Associated genes (2):
- SFTPA2 (surfactant protein A2): implicated, IAGP
- MUC5B (mucin 5B, oligomeric mucus/gel-forming): implicated, IAGP
